PA2G4 (proliferation-associated 2G4)
Homo sapiens, TFLink, small- and large-scale evidence

Targets (5):
AGR2, AR, E2F1, KLK3, KLKB1
